Organism: Homo sapiens
Source: Enrichr library ARCHS4 TFs Coexp
Set type: genes whose expression correlates most with the named gene across public RNA-seq samples
Resource: http://amp.pharm.mssm.edu/archs4

Genes (299):
ABAT, ABI2, ADAM22, ADCY1, ADCYAP1R1, ADGRB1, ADGRB3, AFF4, ANK2, APBA2, APBB1, APC, APLP1, AQP4, ARHGAP21, ARHGEF4, ARNT2, ASTN1, ATP1A2, ATP1A3, ATP1B2, ATP2B2, ATP6V0E2, ATP6V1G2, B3GAT1,
BAALC, BBS2, BCAN, BCHE, BEX4, BMERB1, BSN, BTF3L4, C14orf132, CACNG7, CADM2, CADM3, CADM4, CADPS2, CALM1, CAMK2B, CATSPERT, CBLN1, CBLN3, CDK2AP1, CEND1, CERS1, CHD7, CKB, CLIP3,
CLVS2, CNKSR2, CNP, CNTN1, COL20A1, COLGALT2, CORO2B, CPLX2, CSPG5, CTNND2, CXXC4, DAAM2, DBI, DCC, DCLK2, DDR1, DIRAS2, DLG4, DLGAP1, DLL3, DNAJC6, DNER, DNM1, DOCK3, DPP6,
DTNA, EIF5A2P1, ENO2, EPN2, ETV5, FAIM2, FAM131B, FAM168A, FAM181B, FEZ1, FGF1, FMNL2, FUT9, FXYD6, FZD3, GABBR1, GABRA1, GABRA6, GABRB3, GABRD, GALNT13, GALNT17, GAS7, GDI1, GFAP,
GFM2, GLRA3, GNAO1, GOLGA7B, GPM6B, GPR158, GPR37L1, GPRC5B, GRIA3, GRIA4, GRIN2C, GRM4, HIP1, IGIP, IGSF11, ILDR2, INSYN2A, IQSEC3, ITGB8, JPH4, KCNA1, KCNA2, KCND2, KCND3, KCNJ10,
KCNJ9, KCNQ2, KIF1A, KIF1B, KIF3C, KIF5A, KLHDC8A, KLHL4, KLHL8, KNDC1, LDLRAD3, LGI3, LINGO1, LRIG1, LRP4, MAGI1, MAP1A, MAP2, MAPK10, MAPK8IP1, MAPK8IP2, MCF2L, MDGA1, MEGF11, MTCL1,
MTND6P7, MTSS2, MTURN, MYEF2, NALF1, NAP1L2, NAT16, NAV1, NCAN, NCDN, NDRG2, NDRG4, NFASC, NLGN1, NLGN2, NLGN3, NRCAM, NRSN2, NRXN2, NXPH3, OLIG1, OLIG2, PARM1, PCDHB3, PCDHGC3,
PCDHGC4, PCMTD2, PDZD4, PFN2, PHLPP1, PHYHIP, PHYHIPL, PIAS2, PLEKHB1, PMP2, PNMA2, PNMA8A, PON2, PPFIA4, PPP1R17, PPY, PPY2P, PREPL, PRR35, PRRT2, PSD2, PSD3, PTN, PTPRN2, PTPRZ1,
QKI, RAB6B, RASGRF1, RBFOX3, RFTN2, RFX3, RIMS3, RND2, RNF180, RORB, RP11-119H12.4, RP5-1187M17.10, RPH3A, RUNDC3A, S100B, SALL1, SALL3, SAMD5, SCAMP5, SCD5, SCG3, SCN1A, SCN2B, SCRN1, SEMA6D,
SEPTIN2, SEPTIN3, SEPTIN4, SEPTIN7, SEPTIN8, SEZ6L, SEZ6L2, SGCB, SH3GL2, SHC3, SLAIN1, SLC12A5, SLC15A5, SLC17A7, SLC1A3, SLC22A17, SLC6A17, SLC6A7, SLC8A2, SMOC1, SNAP25, SNAP91, SNCAIP, SNCB, SNRPGP10,
SNTG1, SNX24, SOX8, SPARCL1, SPIRE1, SPOCK1, SPTBN4, SRGAP2B, SRGAP2C, SRI, STMN3, STX1B, STXBP1, SV2A, SV2B, SYN1, SYN2, SYNGR1, SYP, SYT1, SYT11, SYT2, TCF12, TEF, THRA,
TIAM1, TMEM178A, TMEM59L, TMOD2, TNR, TOX3, TPPP, TRIB2, TRIM2, TRIM9, TSPAN7, TTBK1, TTYH1, TUBB4A, UNC13A, VSNL1, WASF3, WDR35, WSCD1, YWHAE, ZCCHC24, ZDHHC22, ZIC1, ZIC4

Set: ETV1 human tf ARCHS4 coexpression
